# increased susceptibility to aneurysm induced morbidity/mortality

Organism: Mus musculus
Source: Mouse Genome Informatics, Mammalian Phenotype annotations of single-gene genotypes

increased likelihood that an organism will display the expected moribund state caused by aneurysm rupture following experimental induction of heart or vessel wall weakening by chemical and/or physical means

Genes whose perturbation gives this phenotype (2):
- Arhgap18 (Rho GTPase activating protein 18): Arhgap18<tm1a(KOMP)Wtsi>/Arhgap18<tm1a(KOMP)Wtsi> PMID:28701309
- Hspb6 (heat shock protein family B (small) member 6): Hspb6<em1Cya>/Hspb6<em1Cya> PMID:38237739

Identifier: MP:0031281
Synonyms: decreased resistance to aneurysm induced morbidity/mortality; increased sensitivity to aneurysm induced morbidity/mortality; reduced resistance to aneurysm induced morbidity/mortality
Parent terms: is a increased susceptibility to induced aneurysm formation; is a abnormal susceptibility to aneurysm induced morbidity/mortality
